GO term: amylo-alpha-1,6-glucosidase activity
Species: Mus musculus
Database: Gene Ontology annotations
Description: Catalysis of the hydrolysis of (1->6)-alpha-D-glucosidic branch linkages in glycogen phosphorylase limit dextrin. Limit dextrin is the highly branched core that remains after exhaustive treatment of glycogen with glycogen phosphorylase. It is formed because these enzymes cannot hydrolyze the (1->6) glycosidic linkages present.
Identifier: GO:0004135
Synonyms: amylo-1,6-glucosidase activity
Parent terms: is a alpha-glucosidase activity
Aspect: molecular function
Evidence codes: IBA biological aspect of ancestor; IDA direct assay; IEA electronic annotation; IMP mutant phenotype; ISO sequence orthology

Genes annotated directly (1):
- Agl (amylo-1,6-glucosidase, 4-alpha-glucanotransferase): enables, IDA (occurs in skeletal muscle tissue) PMID:11785984; IMP (part of glycogen catabolic process; occurs in cytosol) PMID:24613482; IMP (part of glycogen catabolic process; occurs in cytosol; has output alpha-D-glucose) PMID:24613482; IMP (part of glycogen catabolic process) PMID:25092169; 4 more
